Gene list: PULMONARY FUNCTION DECLINE
Species: Homo sapiens
Database: Enrichr library GWAS Catalog 2025
Set type: genes mapped to variants associated with a trait
Resource: https://www.ebi.ac.uk/gwas

Genes (15):
- ANK1 (ankyrin 1)
- CHD7 (chromodomain helicase DNA binding protein 7)
- CSMD1 (CUB and Sushi multiple domains 1)
- DLEU7 (deleted in lymphocytic leukemia 7)
- FLRT2 (fibronectin leucine rich transmembrane protein 2)
- HERC5 (HECT and RLD domain containing E3 ubiquitin protein ligase 5)
- MUSK (muscle associated receptor tyrosine kinase)
- PCDH9 (protocadherin 9)
- PLXNA4 (plexin A4)
- RORA (RAR related orphan receptor A)
- SLC24A3 (solute carrier family 24 member 3)
- SOX9 (SRY-box transcription factor 9)
- SYNE2 (spectrin repeat containing nuclear envelope protein 2)
- TUSC3 (tumor suppressor candidate 3)
- USP15 (ubiquitin specific peptidase 15)
